Set: Alcohol usually taken with meals 1618
Species: Homo sapiens
Database: Enrichr library UK Biobank GWAS v1
Set type: genes mapped to variants associated with a trait
Resource: https://www.ukbiobank.ac.uk/tag/gwas/

Genes (23):
METTL21A, RABGAP1L, LGALS8, BEND4, DARS2, MED10, ZNF500, YPEL4, TTLL11, CELF4, FOXP1, METTL15, LHFPL3, LONRF2, BARHL2, CDH11, LIMK1, CTTNBP2, DCC, POU3F2, PJA1, HTR2C, ARPP21
